microRNA set: positive regulation of Schwann cell proliferation involved in axon regeneration (GO:1905046)
Species: Homo sapiens
Database: miEAA, GO Annotations mature

microRNAs (2):
hsa-miR-221-3p hsa-miR-222-3p
